Gene set: Tendinosis
Species: Homo sapiens
Database: Enrichr library DisGeNET
Set type: genes associated with a disease
Resource: https://www.disgenet.org

Genes (12):
- MMP2 (matrix metallopeptidase 2)
- ACAN (aggrecan)
- DCN (decorin)
- VCAN (versican)
- SLC18A3 (solute carrier family 18 member A3)
- FN1 (fibronectin 1)
- MMP3 (matrix metallopeptidase 3)
- VEGFA (vascular endothelial growth factor A)
- ADAMTS5 (ADAM metallopeptidase with thrombospondin type 1 motif 5)
- CHAT (choline O-acetyltransferase)
- BGN (biglycan)
- TIMP3 (TIMP metallopeptidase inhibitor 3)
